Organism: Homo sapiens
Source: Enrichr library lncHUB lncRNA Co-Expression
Set type: genes whose expression correlates most with the named gene across public RNA-seq samples
Resource: https://amp.pharm.mssm.edu/lnchub/

Genes (100):
LRTM3, OR10K2, OR1G1, PPEF2, OR5AP2, OR1N2, SAMD5, PRAMEF19, C20orf173, GSTT4, OR4X1, ZBTB7A, OR8B12, OR4K13, PCDHB1, EXD1, ADAM30, OR10J5, OR8H2, SREK1IP1, OR5L2, OR4D11, OR10W1, OR1A1, TAAR5,
OR2M7, SLC36A3, OR7A17, SLC19A4P, CBLL2, SLC35G4, HEATR9, OR10G3, CATSPER4, TMEM225, OR4D5, OR5AC2, OR2G3, OR10V1, TEX50, PHF14, PRR23B, DAOA, TOPAZ1, OR4C46, DEFB107B, USP29, OR51V1, OR4C12, OR8K1,
PRAMEF18, NFILZ, GLT6D1, OR7G1, OR5BS1, ZIM3, TAS2R39, OR6S1, OR5A1, SMIM36, OR4K5, OR6Y1, NLRP2B, NLRP13, OR4C13, TAAR2, OR1A2, OR52B2, TRIM75, MGAT4D, GARIN3, PROP1, OR10K1, FBXW12, ZCCHC13,
OR6C75, OR6C65, TMPRSS12, OR4K2, OR2B3, OR6Q1, TERB1, EIF5B, KRTAP27-1, OR52A1, CCT8L2, KLF18, FAM236C, OR4C5, DEFB116, KIF2B, KRTAP6-3, OR12D3, C10orf53, OR4D9, OR9Q1, ANKRD30BL, FAM186A, SLC35G3, OR4K14

Gene set: LINC01247
